protein kinase inhibitor activity (GO:0004860)
Homo sapiens, miEAA, GO Annotations indirect mature

microRNAs (981):
hsa-miR-4732-5p, hsa-miR-7852-3p, hsa-miR-6073, hsa-miR-5195-5p, hsa-miR-6843-3p, hsa-miR-1264, hsa-miR-551b-5p, hsa-miR-6861-5p, hsa-miR-1252-3p, hsa-miR-8068, hsa-miR-3672, hsa-miR-6804-3p, hsa-miR-1182, hsa-let-7c-3p, hsa-miR-6809-5p, hsa-miR-7843-5p, hsa-miR-3921, hsa-miR-1273h-5p, hsa-miR-5703, hsa-miR-5572, hsa-miR-449b-3p, hsa-miR-3934-5p, hsa-miR-103a-3p, hsa-miR-1825, hsa-miR-637,
hsa-miR-4748, hsa-miR-6746-5p, hsa-miR-6748-5p, hsa-miR-8053, hsa-miR-4999-5p, hsa-miR-19a-3p, hsa-miR-6756-5p, hsa-miR-5191, hsa-miR-519d-3p, hsa-miR-6785-5p, hsa-miR-1322, hsa-miR-642a-5p, hsa-miR-208a-3p, hsa-miR-5696, hsa-miR-6836-3p, hsa-miR-6798-5p, hsa-miR-5197-3p, hsa-miR-548m, hsa-miR-6810-3p, hsa-miR-6816-5p, hsa-miR-3689a-3p, hsa-miR-2114-3p, hsa-let-7a-3p, hsa-miR-4795-5p, hsa-miR-6770-5p,
hsa-miR-519a-3p, hsa-miR-373-5p, hsa-miR-302e, hsa-miR-16-5p, hsa-miR-548aj-5p, hsa-miR-6765-5p, hsa-miR-5006-5p, hsa-miR-3665, hsa-miR-6813-5p, hsa-miR-6854-5p, hsa-miR-208a-5p, hsa-miR-4707-5p, hsa-miR-657, hsa-miR-450b-3p, hsa-miR-548f-5p, hsa-miR-616-5p, hsa-miR-7704, hsa-miR-7-5p, hsa-miR-8065, hsa-miR-5047, hsa-miR-3175, hsa-miR-3622b-5p, hsa-miR-663b, hsa-miR-4710, hsa-miR-1293,
hsa-miR-1250-3p, hsa-miR-548x-5p, hsa-miR-6791-5p, hsa-miR-1304-5p, hsa-miR-512-3p, hsa-miR-542-3p, hsa-miR-4756-5p, hsa-miR-365a-3p, hsa-let-7c-5p, hsa-miR-548av-3p, hsa-miR-148a-3p, hsa-miR-4772-5p, hsa-miR-124-3p, hsa-let-7a-5p, hsa-miR-4633-3p, hsa-miR-3714, hsa-miR-665, hsa-miR-4718, hsa-miR-1229-3p, hsa-miR-4433a-5p, hsa-miR-145-5p, hsa-miR-7156-5p, hsa-miR-4709-3p, hsa-miR-887-5p, hsa-miR-3163,
hsa-miR-382-5p, hsa-miR-345-3p, hsa-miR-193a-5p, hsa-miR-4742-5p, hsa-miR-6722-3p, hsa-miR-148a-5p, hsa-miR-6842-5p, hsa-miR-3658, hsa-miR-1185-1-3p, hsa-miR-1247-3p, hsa-miR-568, hsa-miR-6740-5p, hsa-miR-2277-3p, hsa-miR-4724-5p, hsa-miR-2467-3p, hsa-miR-5571-5p, hsa-miR-448, hsa-miR-6827-5p, hsa-miR-6801-5p, hsa-miR-223-5p, hsa-miR-548av-5p, hsa-miR-656-3p, hsa-miR-485-5p, hsa-miR-200b-3p, hsa-miR-30d-5p,
hsa-miR-379-3p, hsa-miR-8085, hsa-miR-4776-3p, hsa-miR-7-2-3p, hsa-miR-561-3p, hsa-miR-3180, hsa-miR-3160-5p, hsa-let-7b-3p, hsa-miR-520d-5p, hsa-miR-149-3p, hsa-miR-4463, hsa-miR-6883-5p, hsa-miR-4755-3p, hsa-miR-6131, hsa-miR-24-1-5p, hsa-miR-4685-3p, hsa-miR-106a-5p, hsa-miR-23b-3p, hsa-miR-190a-3p, hsa-miR-3139, hsa-miR-6733-3p, hsa-miR-3617-5p, hsa-miR-581, hsa-miR-181b-5p, hsa-miR-4260,
hsa-miR-4458, hsa-miR-4447, hsa-miR-4482-5p, hsa-miR-548bb-3p, hsa-miR-212-3p, hsa-miR-203a-5p, hsa-miR-1249-5p, hsa-miR-181a-5p, hsa-miR-4781-3p, hsa-miR-7843-3p, hsa-miR-6130, hsa-miR-20a-5p, hsa-miR-499a-5p, hsa-miR-3192-5p, hsa-miR-6848-3p, hsa-miR-1537-5p, hsa-miR-4278, hsa-miR-9-5p, hsa-miR-4487, hsa-miR-6891-5p, hsa-miR-4504, hsa-miR-6745, hsa-miR-1260a, hsa-miR-7157-5p, hsa-miR-4651,
hsa-miR-6079, hsa-miR-6504-3p, hsa-miR-6832-5p, hsa-miR-1267, hsa-miR-298, hsa-miR-1226-3p, hsa-miR-4764-3p, hsa-miR-3148, hsa-miR-877-5p, hsa-miR-4485-5p, hsa-miR-670-5p, hsa-miR-4719, hsa-miR-1185-2-3p, hsa-miR-122b-5p, hsa-miR-4765, hsa-miR-6801-3p, hsa-miR-4287, hsa-miR-548n, hsa-miR-574-5p, hsa-miR-6793-3p, hsa-miR-363-3p, hsa-miR-22-3p, hsa-miR-323a-5p, hsa-miR-548ba, hsa-miR-3196,
hsa-miR-4473, hsa-miR-4457, hsa-miR-5008-5p, hsa-miR-140-5p, hsa-miR-1262, hsa-miR-526b-3p, hsa-miR-520e-3p, hsa-miR-548d-3p, hsa-miR-153-3p, hsa-miR-639, hsa-miR-6865-5p, hsa-miR-181a-2-3p, hsa-miR-449b-5p, hsa-miR-548z, hsa-miR-873-3p, hsa-miR-4434, hsa-miR-607, hsa-miR-509-3-5p, hsa-miR-3169, hsa-miR-518a-5p, hsa-miR-3689c, hsa-miR-3184-5p, hsa-miR-6890-5p, hsa-miR-4259, hsa-miR-137-3p,
hsa-miR-302a-3p, hsa-miR-6766-5p, hsa-miR-8089, hsa-miR-370-3p, hsa-miR-5189-3p, hsa-miR-658, hsa-miR-296-3p, hsa-miR-6501-5p, hsa-miR-759, hsa-miR-6874-3p, hsa-miR-6506-5p, hsa-miR-4252, hsa-miR-26b-5p, hsa-miR-151a-3p, hsa-miR-708-5p, hsa-miR-455-3p, hsa-miR-191-3p, hsa-miR-6831-5p, hsa-miR-548ag, hsa-miR-1237-5p, hsa-miR-423-5p, hsa-miR-4676-3p, hsa-miR-4436b-3p, hsa-miR-4658, hsa-miR-32-5p,
hsa-miR-30b-3p, hsa-miR-4430, hsa-miR-4764-5p, hsa-miR-4635, hsa-miR-4700-3p, hsa-miR-6778-3p, hsa-miR-3650, hsa-miR-6499-3p, hsa-miR-4267, hsa-miR-302c-3p, hsa-miR-101-3p, hsa-miR-548aj-3p, hsa-miR-3912-5p, hsa-miR-4494, hsa-miR-6834-5p, hsa-miR-182-5p, hsa-miR-491-5p, hsa-miR-7151-3p, hsa-miR-3973, hsa-miR-938, hsa-miR-3937, hsa-miR-3180-3p, hsa-miR-376a-5p, hsa-miR-520h, hsa-miR-4716-3p,
hsa-miR-4531, hsa-miR-572, hsa-miR-130b-3p, hsa-miR-548ax, hsa-miR-20b-5p, hsa-miR-302d-3p, hsa-miR-4478, hsa-miR-6881-5p, hsa-miR-3180-5p, hsa-miR-181d-5p, hsa-miR-7974, hsa-miR-6074, hsa-miR-6804-5p, hsa-miR-3910, hsa-miR-6892-3p, hsa-miR-6847-5p, hsa-miR-372-3p, hsa-let-7b-5p, hsa-miR-3140-3p, hsa-miR-513a-3p, hsa-miR-1914-3p, hsa-miR-342-5p, hsa-miR-99a-5p, hsa-miR-744-5p, hsa-miR-4265,
hsa-miR-548az-5p, hsa-miR-3614-5p, hsa-miR-100-5p, hsa-miR-6089, hsa-miR-8060, hsa-miR-519e-3p, hsa-miR-543, hsa-miR-6747-3p, hsa-miR-3663-5p, hsa-miR-221-3p, hsa-miR-18a-3p, hsa-miR-3606-3p, hsa-miR-4254, hsa-miR-6758-5p, hsa-miR-573, hsa-miR-584-3p, hsa-miR-4697-3p, hsa-miR-3606-5p, hsa-miR-548an, hsa-miR-3164, hsa-miR-1207-5p, hsa-miR-4739, hsa-miR-583, hsa-miR-4522, hsa-miR-6874-5p,
hsa-miR-6736-5p, hsa-miR-6856-5p, hsa-miR-4300, hsa-miR-548am-3p, hsa-miR-1306-3p, hsa-miR-199a-5p, hsa-miR-6828-5p, hsa-miR-8087, hsa-miR-486-3p, hsa-miR-4729, hsa-miR-4450, hsa-miR-4694-5p, hsa-miR-143-3p, hsa-miR-3135b, hsa-miR-513b-5p, hsa-miR-30a-5p, hsa-miR-4672, hsa-miR-30e-5p, hsa-miR-153-5p, hsa-miR-6511a-5p, hsa-miR-4795-3p, hsa-miR-6761-5p, hsa-let-7e-5p, hsa-miR-146b-5p, hsa-miR-2467-5p,
hsa-miR-30e-3p, hsa-miR-4436b-5p, hsa-miR-6851-5p, hsa-miR-5685, hsa-miR-454-3p, hsa-miR-5688, hsa-miR-520g-3p, hsa-miR-302a-5p, hsa-miR-4797-5p, hsa-miR-942-5p, hsa-miR-544b, hsa-miR-5582-5p, hsa-miR-4645-5p, hsa-miR-520a-3p, hsa-miR-3605-5p, hsa-miR-589-3p, hsa-miR-6769b-5p, hsa-miR-6880-5p, hsa-miR-6807-5p, hsa-miR-548az-3p, hsa-miR-631, hsa-miR-515-3p, hsa-miR-6507-5p, hsa-miR-372-5p, hsa-miR-203a-3p,
hsa-miR-3616-3p, hsa-miR-4491, hsa-miR-4659a-3p, hsa-miR-548h-3p, hsa-miR-4289, hsa-miR-224-5p, hsa-miR-6878-5p, hsa-miR-6780a-3p, hsa-miR-4743-3p, hsa-miR-196b-5p, hsa-miR-192-5p, hsa-miR-3929, hsa-miR-4763-3p, hsa-miR-6828-3p, hsa-miR-4753-3p, hsa-miR-198, hsa-miR-6791-3p, hsa-miR-149-5p, hsa-miR-5088-3p, hsa-miR-6501-3p, hsa-miR-6752-5p, hsa-miR-5196-5p, hsa-miR-411-5p, hsa-miR-4282, hsa-miR-567,
hsa-miR-4717-3p, hsa-miR-3121-3p, hsa-miR-4779, hsa-miR-515-5p, hsa-miR-335-5p, hsa-miR-204-5p, hsa-miR-655-5p, hsa-miR-6866-5p, hsa-miR-767-3p, hsa-miR-4299, hsa-miR-125a-5p, hsa-miR-6790-5p, hsa-miR-548k, hsa-miR-1197, hsa-miR-6893-3p, hsa-miR-7106-5p, hsa-miR-152-3p, hsa-miR-651-3p, hsa-miR-195-5p, hsa-miR-512-5p, hsa-miR-3667-3p, hsa-miR-615-5p, hsa-miR-127-5p, hsa-miR-548ac, hsa-miR-6885-5p,
hsa-miR-660-3p, hsa-miR-520d-3p, hsa-miR-6780a-5p, hsa-miR-196a-3p, hsa-miR-548a-3p, hsa-miR-769-3p, hsa-miR-1908-5p, hsa-miR-200c-3p, hsa-miR-6751-3p, hsa-miR-1468-3p, hsa-miR-5591-5p, hsa-miR-186-5p, hsa-miR-4472, hsa-miR-4726-5p, hsa-miR-8081, hsa-miR-6753-5p, hsa-miR-98-5p, hsa-miR-143-5p, hsa-miR-4733-5p, hsa-miR-6512-3p, hsa-miR-619-3p, hsa-miR-4711-3p, hsa-miR-8077, hsa-miR-1224-3p, hsa-miR-4464,
hsa-miR-1909-3p, hsa-miR-323b-3p, hsa-miR-4657, hsa-miR-511-5p, hsa-miR-6868-5p, hsa-miR-30c-2-3p, hsa-miR-6875-5p, hsa-miR-3151-5p, hsa-miR-892c-5p, hsa-miR-6124, hsa-miR-6726-5p, hsa-miR-1973, hsa-miR-920, hsa-miR-4499, hsa-miR-301a-3p, hsa-miR-34c-5p, hsa-miR-335-3p, hsa-miR-142-5p, hsa-miR-4664-5p, hsa-miR-4477a, hsa-miR-6825-5p, hsa-miR-7856-5p, hsa-let-7i-5p, hsa-miR-4468, hsa-miR-450a-2-3p,
hsa-miR-5586-3p, hsa-miR-6858-5p, hsa-miR-4500, hsa-miR-196a-5p, hsa-miR-92a-2-5p, hsa-miR-2113, hsa-miR-24-3p, hsa-miR-371a-5p, hsa-miR-95-3p, hsa-miR-329-5p, hsa-miR-188-3p, hsa-miR-1277-5p, hsa-miR-6127, hsa-miR-5582-3p, hsa-miR-222-3p, hsa-miR-6753-3p, hsa-miR-627-3p, hsa-miR-96-5p, hsa-miR-6759-5p, hsa-miR-4697-5p, hsa-miR-6749-3p, hsa-miR-4296, hsa-miR-1470, hsa-miR-331-3p, hsa-miR-4696,
hsa-miR-506-5p, hsa-miR-4495, hsa-miR-5589-5p, hsa-miR-7108-5p, hsa-miR-30d-3p, hsa-miR-6731-5p, hsa-let-7d-5p, hsa-miR-449a, hsa-miR-7702, hsa-miR-6855-5p, hsa-miR-4643, hsa-miR-3671, hsa-miR-363-5p, hsa-miR-29b-1-5p, hsa-miR-548e-3p, hsa-miR-4273, hsa-miR-541-3p, hsa-miR-4653-5p, hsa-miR-579-3p, hsa-miR-4484, hsa-miR-3126-5p, hsa-miR-6747-5p, hsa-miR-222-5p, hsa-miR-483-3p, hsa-miR-519c-3p,
hsa-miR-8062, hsa-miR-4677-5p, hsa-miR-3188, hsa-miR-6734-3p, hsa-miR-6739-3p, hsa-miR-4673, hsa-miR-92b-3p, hsa-miR-328-5p, hsa-miR-150-5p, hsa-miR-4483, hsa-miR-15b-5p, hsa-miR-142-3p, hsa-miR-30b-5p, hsa-miR-6852-3p, hsa-miR-4632-5p, hsa-miR-3160-3p, hsa-miR-5584-5p, hsa-miR-3162-3p, hsa-miR-1248, hsa-miR-15a-5p, hsa-miR-6737-5p, hsa-miR-7151-5p, hsa-miR-4524a-3p, hsa-miR-642a-3p, hsa-miR-3975,
hsa-miR-187-5p, hsa-miR-155-5p, hsa-miR-5093, hsa-miR-1827, hsa-miR-6721-5p, hsa-miR-520a-5p, hsa-miR-4303, hsa-miR-2276-5p, hsa-miR-4650-3p, hsa-miR-4654, hsa-miR-380-3p, hsa-miR-129-5p, hsa-miR-6768-5p, hsa-miR-6787-5p, hsa-miR-219b-5p, hsa-miR-299-5p, hsa-miR-190a-5p, hsa-miR-558, hsa-miR-4291, hsa-miR-548ah-3p, hsa-miR-379-5p, hsa-miR-3944-5p, hsa-miR-503-5p, hsa-miR-221-5p, hsa-miR-6797-5p,
hsa-miR-548t-5p, hsa-miR-626, hsa-let-7g-5p, hsa-miR-4277, hsa-miR-202-3p, hsa-miR-625-5p, hsa-let-7f-5p, hsa-miR-4709-5p, hsa-miR-8054, hsa-miR-6732-5p, hsa-miR-7107-3p, hsa-miR-122-5p, hsa-miR-619-5p, hsa-miR-527, hsa-miR-2114-5p, hsa-miR-4469, hsa-miR-4438, hsa-miR-4308, hsa-miR-6760-5p, hsa-miR-4435, hsa-miR-508-3p, hsa-miR-6865-3p, hsa-miR-4319, hsa-miR-6509-3p, hsa-miR-6864-3p,
hsa-miR-6873-5p, hsa-miR-6755-5p, hsa-miR-208b-5p, hsa-miR-4433b-5p, hsa-miR-3194-5p, hsa-miR-6500-5p, hsa-miR-223-3p, hsa-miR-1185-5p, hsa-miR-654-5p, hsa-miR-367-5p, hsa-miR-212-5p, hsa-miR-578, hsa-miR-4684-3p, hsa-miR-4648, hsa-miR-345-5p, hsa-miR-6744-5p, hsa-miR-520b-3p, hsa-miR-7850-5p, hsa-miR-1909-5p, hsa-miR-544a, hsa-miR-186-3p, hsa-miR-6805-5p, hsa-miR-6844, hsa-miR-3150a-3p, hsa-miR-4524b-3p,
hsa-miR-4747-5p, hsa-miR-495-5p, hsa-miR-5681a, hsa-miR-4418, hsa-miR-3652, hsa-miR-3179, hsa-miR-6503-5p, hsa-miR-331-5p, hsa-miR-374b-5p, hsa-miR-6878-3p, hsa-miR-3692-3p, hsa-miR-6763-3p, hsa-miR-31-5p, hsa-miR-744-3p, hsa-miR-1265, hsa-miR-5094, hsa-miR-5695, hsa-miR-302f, hsa-miR-519e-5p, hsa-miR-4537, hsa-miR-519b-3p, hsa-miR-7109-5p, hsa-miR-193b-3p, hsa-miR-6782-5p, hsa-miR-6090,
hsa-miR-4670-3p, hsa-miR-4662b, hsa-miR-505-5p, hsa-miR-5693, hsa-miR-877-3p, hsa-miR-4784, hsa-miR-371b-5p, hsa-miR-4292, hsa-miR-6806-3p, hsa-miR-8485, hsa-miR-588, hsa-miR-642b-5p, hsa-miR-93-5p, hsa-miR-506-3p, hsa-miR-144-3p, hsa-miR-5701, hsa-miR-4268, hsa-miR-3173-3p, hsa-miR-25-3p, hsa-miR-514b-5p, hsa-miR-25-5p, hsa-miR-6882-3p, hsa-miR-4647, hsa-miR-1233-5p, hsa-miR-5587-3p,
hsa-miR-17-3p, hsa-miR-2355-5p, hsa-miR-10a-5p, hsa-miR-4322, hsa-miR-6832-3p, hsa-miR-132-3p, hsa-miR-412-3p, hsa-miR-6765-3p, hsa-miR-495-3p, hsa-miR-504-3p, hsa-miR-570-3p, hsa-miR-6799-5p, hsa-miR-5186, hsa-miR-3679-5p, hsa-miR-323a-3p, hsa-miR-7848-3p, hsa-miR-93-3p, hsa-miR-6758-3p, hsa-miR-34b-3p, hsa-miR-598-3p, hsa-miR-4425, hsa-miR-98-3p, hsa-miR-4732-3p, hsa-miR-30c-5p, hsa-miR-4778-3p,
hsa-miR-4257, hsa-miR-4255, hsa-miR-4488, hsa-miR-6507-3p, hsa-miR-6793-5p, hsa-miR-4505, hsa-miR-421, hsa-miR-16-2-3p, hsa-miR-608, hsa-miR-671-5p, hsa-miR-6815-5p, hsa-miR-5787, hsa-miR-3661, hsa-miR-3616-5p, hsa-miR-4682, hsa-miR-509-5p, hsa-miR-5187-5p, hsa-miR-503-3p, hsa-miR-4701-5p, hsa-miR-4775, hsa-miR-4521, hsa-miR-10b-5p, hsa-miR-6876-3p, hsa-miR-1303, hsa-miR-6812-5p,
hsa-miR-520c-3p, hsa-miR-644a, hsa-miR-4660, hsa-miR-4681, hsa-miR-126-5p, hsa-let-7f-2-3p, hsa-miR-769-5p, hsa-miR-6742-5p, hsa-miR-193b-5p, hsa-miR-455-5p, hsa-miR-6792-5p, hsa-miR-4757-5p, hsa-miR-6086, hsa-miR-2115-5p, hsa-miR-367-3p, hsa-miR-4731-5p, hsa-miR-6887-3p, hsa-miR-4700-5p, hsa-miR-4325, hsa-miR-6728-5p, hsa-miR-4510, hsa-miR-939-5p, hsa-miR-3928-5p, hsa-miR-6715b-5p, hsa-miR-7162-3p,
hsa-miR-6858-3p, hsa-miR-4329, hsa-miR-1287-3p, hsa-miR-4423-5p, hsa-miR-4721, hsa-miR-208b-3p, hsa-miR-320e, hsa-let-7f-1-3p, hsa-miR-1272, hsa-miR-6814-5p, hsa-miR-4701-3p, hsa-miR-1288-5p, hsa-miR-570-5p, hsa-miR-641, hsa-miR-7110-5p, hsa-miR-548g-5p, hsa-miR-429, hsa-miR-1260b, hsa-miR-6088, hsa-miR-548ai, hsa-miR-130a-3p, hsa-miR-576-5p, hsa-miR-6749-5p, hsa-miR-663a, hsa-miR-7844-5p,
hsa-miR-147a, hsa-miR-377-5p, hsa-miR-4290, hsa-miR-6870-3p, hsa-miR-7-1-3p, hsa-miR-3666, hsa-miR-211-5p, hsa-miR-4678, hsa-miR-1255b-5p, hsa-miR-299-3p, hsa-miR-548aw, hsa-miR-4269, hsa-miR-548x-3p, hsa-miR-3909, hsa-miR-6884-5p, hsa-miR-4789-5p, hsa-miR-548au-3p, hsa-miR-1321, hsa-miR-3663-3p, hsa-miR-586, hsa-miR-3529-3p, hsa-miR-1911-3p, hsa-miR-197-3p, hsa-miR-1255a, hsa-miR-17-5p,
hsa-miR-6769a-5p, hsa-miR-5000-3p, hsa-miR-4310, hsa-miR-664b-3p, hsa-miR-3202, hsa-miR-5087, hsa-miR-6738-5p, hsa-miR-4426, hsa-miR-1-3p, hsa-miR-1288-3p, hsa-miR-181c-5p, hsa-miR-28-5p, hsa-miR-654-3p, hsa-miR-6513-5p, hsa-miR-6794-5p, hsa-miR-548ae-3p, hsa-miR-4667-5p, hsa-miR-148b-5p, hsa-miR-7515, hsa-miR-6802-5p, hsa-miR-1343-5p, hsa-miR-1270, hsa-miR-148b-3p, hsa-miR-26b-3p, hsa-miR-346,
hsa-miR-645, hsa-miR-6795-5p, hsa-miR-6085, hsa-miR-411-3p, hsa-miR-302b-3p, hsa-miR-4695-5p, hsa-miR-5193, hsa-miR-301b-3p, hsa-miR-4533, hsa-miR-30c-1-3p, hsa-miR-520f-3p, hsa-miR-1910-3p, hsa-miR-320a-3p, hsa-miR-6516-5p, hsa-miR-146a-5p, hsa-miR-33b-3p, hsa-miR-6818-5p, hsa-miR-590-3p, hsa-miR-3529-5p, hsa-miR-891b, hsa-miR-195-3p, hsa-miR-524-5p, hsa-miR-6796-5p, hsa-miR-4728-5p, hsa-miR-4302,
hsa-miR-4266, hsa-miR-3156-3p, hsa-miR-582-5p, hsa-miR-888-5p, hsa-miR-4667-3p, hsa-miR-106b-5p, hsa-miR-1199-5p, hsa-miR-6809-3p, hsa-miR-6887-5p, hsa-miR-194-5p, hsa-miR-642b-3p, hsa-miR-6796-3p, hsa-miR-525-5p, hsa-miR-4284, hsa-miR-620, hsa-miR-30a-3p, hsa-miR-646, hsa-miR-548ar-3p, hsa-miR-519d-5p, hsa-miR-4766-5p, hsa-miR-3150b-3p, hsa-miR-3689d, hsa-miR-6779-5p, hsa-miR-548f-3p, hsa-miR-4640-5p,
hsa-miR-139-5p, hsa-miR-19b-3p, hsa-miR-6508-3p, hsa-miR-6752-3p, hsa-miR-6867-5p, hsa-miR-6841-5p, hsa-miR-218-5p, hsa-miR-5194, hsa-miR-5089-5p, hsa-miR-4716-5p, hsa-miR-3170, hsa-miR-125b-5p, hsa-miR-3118, hsa-miR-2115-3p, hsa-miR-3191-5p, hsa-miR-4480, hsa-miR-513c-5p, hsa-miR-16-1-3p, hsa-miR-4668-5p, hsa-miR-4295, hsa-miR-6819-5p, hsa-miR-3659, hsa-miR-656-5p, hsa-miR-3670, hsa-miR-24-2-5p,
hsa-miR-5694, hsa-miR-6735-5p, hsa-miR-374a-5p, hsa-miR-365b-3p, hsa-miR-633, hsa-miR-1972, hsa-miR-6823-3p, hsa-miR-6820-3p, hsa-miR-6830-3p, hsa-miR-324-3p, hsa-miR-513c-3p, hsa-miR-3646, hsa-miR-6763-5p, hsa-miR-6129, hsa-miR-6734-5p, hsa-miR-590-5p, hsa-miR-548s, hsa-miR-99b-5p, hsa-miR-548j-3p, hsa-miR-34a-5p, hsa-miR-3147, hsa-miR-4428, hsa-miR-6886-3p, hsa-miR-4690-3p, hsa-miR-8078,
hsa-miR-423-3p, hsa-miR-548v, hsa-miR-4773, hsa-miR-664b-5p, hsa-miR-5581-3p, hsa-miR-650, hsa-miR-185-3p, hsa-miR-1236-3p, hsa-miR-6778-5p, hsa-miR-4689, hsa-miR-6788-5p, hsa-miR-130b-5p, hsa-miR-6133, hsa-miR-548ao-5p, hsa-miR-4770, hsa-miR-192-3p, hsa-miR-3612, hsa-miR-378a-5p, hsa-miR-4769-5p, hsa-miR-4436a, hsa-miR-21-5p, hsa-miR-3130-5p, hsa-miR-4527, hsa-miR-548aq-3p, hsa-miR-6879-5p,
hsa-miR-133a-3p, hsa-miR-134-5p, hsa-miR-340-5p, hsa-miR-4281, hsa-miR-4652-3p, hsa-miR-3689b-3p, hsa-miR-6720-5p, hsa-miR-3668, hsa-miR-125b-2-3p, hsa-miR-6864-5p, hsa-miR-6849-3p, hsa-miR-3187-3p, hsa-miR-452-5p, hsa-miR-892c-3p, hsa-miR-373-3p, hsa-miR-215-5p, hsa-miR-6829-3p, hsa-miR-6803-3p, hsa-miR-4455, hsa-miR-6744-3p, hsa-miR-4516, hsa-miR-3927-3p, hsa-miR-92a-3p, hsa-miR-6888-5p, hsa-miR-2276-3p,
hsa-miR-4683, hsa-miR-493-5p, hsa-miR-1301-3p, hsa-miR-4276, hsa-miR-4659b-3p, hsa-miR-5011-5p
